# Fatty Acids in Hypertension and Atherosclerosis Development

Organism: Homo sapiens
Source: Enrichr library Elsevier Pathway Collection
Set type: genes taking part in a curated pathway
Resource: http://www.transgene.ru/disease-pathways/

Genes (16):
CCL2, CD36, IL1B, IL6, INS, INSR, IRS1, IRS2, MAPK8, NFKBIA, NOS3, PIK3R1, PRKCQ, SERPINE1, SLC27A1, TNF
